Organism: Homo sapiens
Source: Harmonizome dataset HMDB Metabolites of Enzymes
Set type: metabolite
Association: protein-metabolite associations by manual literature curation
Measurement: association by literature curation

Genes (34):
- CPT1B (carnitine palmitoyltransferase 1B)
- LIPE (lipase E, hormone sensitive type)
- CPT1A (carnitine palmitoyltransferase 1A)
- APOA1 (apolipoprotein A1)
- LPL (lipoprotein lipase)
- PNLIPRP1 (pancreatic lipase related protein 1)
- P4HB (prolyl 4-hydroxylase subunit beta)
- SLC27A1 (solute carrier family 27 member 1)
- MTTP (microsomal triglyceride transfer protein)
- APOC3 (apolipoprotein C3)
- PLB1 (phospholipase B1)
- MGLL (monoglyceride lipase)
- APOA4 (apolipoprotein A4)
- APOA5 (apolipoprotein A5)
- PNPLA4 (patatin like domain 4, phospholipase and triacylglycerol lipase)
- CETP (cholesteryl ester transfer protein)
- CPT2 (carnitine palmitoyltransferase 2)
- APOE (apolipoprotein E)
- APOB (apolipoprotein B)
- PNLIP (pancreatic lipase)
- DGAT2 (diacylglycerol O-acyltransferase 2)
- MOGAT1 (monoacylglycerol O-acyltransferase 1)
- LIPC (lipase C, hepatic type)
- CD36 (CD36 molecule (CD36 blood group))
- DGAT1 (diacylglycerol O-acyltransferase 1)
- LIPG (lipase G, endothelial type)
- CES1 (carboxylesterase 1)
- LIPF (lipase F, gastric type)
- MOGAT3 (monoacylglycerol O-acyltransferase 3)
- LIPA (lipase A, lysosomal acid type)
- MOGAT2 (monoacylglycerol O-acyltransferase 2)
- PNPLA3 (patatin like domain 3, 1-acylglycerol-3-phosphate O-acyltransferase)
- PNLIPRP2 (pancreatic lipase related protein 2 (gene/pseudogene))
- CEL (carboxyl ester lipase)

Gene list: TG(22:1(13Z)/18:1(9Z)/22:5(4Z,7Z,10Z,13Z,16Z))
Link: http://www.hmdb.ca/metabolites/HMDB51587
